Cell type: Synovial intimal fbroblasts, Tibial articular cartilages
Species: Homo sapiens
Database: singleCellBase
Papers: Synovial cell cross-talk with cartilage plays a major role in the pathogenesis of osteoarthritis
Tissue: Tibial articular cartilages

Markers, PMID 32616761 (2):
- CXCL12 (C-X-C motif chemokine ligand 12)
- PRG4 (proteoglycan 4)
